Set: chip
Species: Homo sapiens
Database: Harmonizome dataset GeneRIF Biological Term Annotations
Description: Chromatin Immunoprecipitation (ChIP) is an experimental process used to investigate the interaction between proteins and DNA in the cell via the immunoprecipitation of transcriptionally active chromatin from mammalian cells. (Experimental Factor Ontology, EFO_0004176)
Set type: biological term
Association: gene-biological term associations from literature-supported statements describing functions of genes
Measurement: association by literature curation

Genes (112):
- ABCA4 (ATP binding cassette subfamily A member 4)
- ADAM19 (ADAM metallopeptidase domain 19)
- ADORA2A (adenosine A2a receptor)
- AIFM1 (apoptosis inducing factor mitochondria associated 1)
- AR (androgen receptor)
- ARRB1 (arrestin beta 1)
- ARRB2 (arrestin beta 2)
- ATXN1 (ataxin 1)
- BAG2 (BAG cochaperone 2)
- BAG5 (BAG cochaperone 5)
- CBL (Cbl proto-oncogene)
- CFTR (CF transmembrane conductance regulator)
- CRMP1 (collapsin response mediator protein 1)
- CTBP2 (C-terminal binding protein 2)
- DAPK1 (death associated protein kinase 1)
- DCX (doublecortin)
- DNAJA3 (DnaJ heat shock protein family (Hsp40) member A3)
- DPYD (dihydropyrimidine dehydrogenase)
- E2F1 (E2F transcription factor 1)
- EGFR (epidermal growth factor receptor)
- EIF4E (eukaryotic translation initiation factor 4E)
- ENDOG (endonuclease G)
- EPAS1 (endothelial PAS domain protein 1)
- EPN1 (epsin 1)
- ERBB2 (erb-b2 receptor tyrosine kinase 2)
- ERCC1 (ERCC excision repair 1, endonuclease non-catalytic subunit)
- ESR1 (estrogen receptor 1)
- FCER2 (Fc epsilon receptor II)
- FOXO1 (forkhead box O1)
- GATA1 (GATA binding protein 1)
- GATA2 (GATA binding protein 2)
- GHR (growth hormone receptor)
- GJA1 (gap junction protein alpha 1)
- GLI1 (GLI family zinc finger 1)
- HDAC6 (histone deacetylase 6)
- HIF1A (hypoxia inducible factor 1 subunit alpha)
- HSF1 (heat shock transcription factor 1)
- HSP90AA1 (heat shock protein 90 alpha family class A member 1)
- HSPA8 (heat shock protein family A (Hsp70) member 8)
- HSPBP1 (HSPA (Hsp70) binding protein 1)
- IGF1R (insulin like growth factor 1 receptor)
- IL1B (interleukin 1 beta)
- IL6 (interleukin 6)
- IRF1 (interferon regulatory factor 1)
- JUN (Jun proto-oncogene, AP-1 transcription factor subunit)
- KCNH2 (potassium voltage-gated channel subfamily H member 2)
- KLF4 (KLF transcription factor 4)
- LRRK2 (leucine rich repeat kinase 2)
- MAP3K11 (mitogen-activated protein kinase kinase kinase 11)
- MAP3K5 (mitogen-activated protein kinase kinase kinase 5)
- MAPT (microtubule associated protein tau)
- MDM2 (MDM2 proto-oncogene)
- MECP2 (methyl-CpG binding protein 2)
- MIB1 (MIB E3 ubiquitin protein ligase 1)
- MIR26A1 (microRNA 26a-1)
- MIR764 (microRNA 764)
- MKI67 (marker of proliferation Ki-67)
- MKKS (MKKS centrosomal shuttling protein)
- MMP9 (matrix metallopeptidase 9)
- MYB (MYB proto-oncogene, transcription factor)
- MYC (MYC proto-oncogene, bHLH transcription factor)
- MYOCD (myocardin)
- NFE2L2 (NFE2 like bZIP transcription factor 2)
- NFKB1 (nuclear factor kappa B subunit 1)
- NHLRC1 (NHL repeat containing E3 ubiquitin protein ligase 1)
- NOS1 (nitric oxide synthase 1)
- NOS2 (nitric oxide synthase 2)
- NR3C1 (nuclear receptor subfamily 3 group C member 1)
- OGG1 (8-oxoguanine DNA glycosylase)
- PARP1 (poly(ADP-ribose) polymerase 1)
- PAX6 (paired box 6)
- PFN1 (profilin 1)
- PGR (progesterone receptor)
- PRKDC (protein kinase, DNA-activated, catalytic subunit)
- PRKN (parkin RBR E3 ubiquitin protein ligase)
- PSMD4 (proteasome 26S subunit ubiquitin receptor, non-ATPase 4)
- PTEN (phosphatase and tensin homolog)
- RB1 (RB transcriptional corepressor 1)
- RUNX1 (RUNX family transcription factor 1)
- SELENOP (selenoprotein P)
- SENP3 (SUMO specific peptidase 3)
- SERPINA1 (serpin family A member 1)
- SERPINA6 (serpin family A member 6)
- SIRT6 (sirtuin 6)
- SKP2 (S-phase kinase associated protein 2)
- SMAD1 (SMAD family member 1)
- SMAD4 (SMAD family member 4)
- SMAD5 (SMAD family member 5)
- SNAI2 (snail family transcriptional repressor 2)
- SNCA (synuclein alpha)
- SOD1 (superoxide dismutase 1)
- SPI1 (Spi-1 proto-oncogene)
- SSB (small RNA binding exonuclease protection factor La)
- ST13 (ST13 Hsp70 interacting protein)
- STIP1 (stress induced phosphoprotein 1)
- STK17B (serine/threonine kinase 17b)
- STUB1 (STIP1 homology and U-box containing protein 1)
- TERT (telomerase reverse transcriptase)
- TK1 (thymidine kinase 1)
- TK2 (thymidine kinase 2)
- TNF (tumor necrosis factor)
- TP53 (tumor protein p53)
- TRAF2 (TNF receptor associated factor 2)
- TRAF6 (TNF receptor associated factor 6)
- TRIP11 (thyroid hormone receptor interactor 11)
- TYMP (thymidine phosphorylase)
- TYMS (thymidylate synthetase)
- UBE2D1 (ubiquitin conjugating enzyme E2 D1)
- UBE2N (ubiquitin conjugating enzyme E2 N)
- UBN1 (ubinuclein 1)
- USF1 (upstream transcription factor 1)
- USP2 (ubiquitin specific peptidase 2)
